Organism: Rattus norvegicus
Source: Gene Ontology annotations
Aspect: biological process
Evidence codes: IDA direct assay; IEA electronic annotation; IEP expression pattern; ISO sequence orthology; ISS sequence or structural similarity

Genes annotated directly (16):
- Abcc9 (ATP binding cassette subfamily C member 9): acts upstream of or within, ISO
- Mecp2 (methyl CpG binding protein 2): involved in, IDA PMID:14593183
- Sod1 (superoxide dismutase 1): involved in, IEP PMID:17403136
- Acta1 (actin, alpha 1, skeletal muscle): involved in, IEP PMID:17146758
- Stk39 (serine threonine kinase 39): involved in, IEA; ISO
- Nek7 (NIMA-related kinase 7): involved in, ISS; ISO
- Nrg1 (neuregulin 1): involved in, IEP PMID:26043693
- Nptx1 (neuronal pentraxin 1): involved in, IDA PMID:22279230
- Fmr1 (fragile X messenger ribonucleoprotein 1): involved in, IEP PMID:15028757
- Crhbp (corticotropin releasing hormone binding protein): involved in, ISS; ISO
- Bdnf (brain-derived neurotrophic factor): involved in, IEP PMID:25424568
- Ppargc1a (PPARG coactivator 1 alpha): involved in, IEP PMID:17870059
- Mylk (myosin light chain kinase): acts upstream of or within, ISO
- Hsf1 (heat shock transcription factor 1): involved in, IEP PMID:24478344
- Serpine1 (serpin family E member 1): involved in, IEP PMID:21596853
- Hnrnpa1 (heterogeneous nuclear ribonucleoprotein A1): involved in, IDA PMID:17298175

Genes annotated directly: involved in, ISO (7):
Dlg4 Dlg2 Cyp11b2 Cyp11b3 Kcnj10 Slc12a2 Cacna1h

GO term: cellular response to potassium ion
Any process that results in a change in state or activity of a cell (in terms of movement, secretion, enzyme production, gene expression, etc.) as a result of a potassium ion stimulus.
Identifier: GO:0035865
Synonyms: cellular response to K+ ion; cellular response to potassium
Parent terms: is a response to potassium ion; is a cellular response to metal ion
